Organism: Homo sapiens
Source: Enrichr library Rummagene signatures
Set type: gene sets mined from supplementary tables of open-access papers
Resource: https://rummagene.com/

Labelled up (13):
- CTSD (cathepsin D)
- NUCLEOLIN (nucleolin multifunctional protein)
- COL18A1 (collagen type XVIII alpha 1 chain)
- DNAJB11 (DnaJ heat shock protein family (Hsp40) member B11)
- CDH3 (cadherin 3)
- SEMA3B (semaphorin 3B)
- PLAU (plasminogen activator, urokinase)
- HSPG2 (heparan sulfate proteoglycan 2)
- B4GALT4 (beta-1,4-galactosyltransferase 4)
- LFNG (LFNG O-fucosylpeptide 3-beta-N-acetylglucosaminyltransferase)
- PPT1 (palmitoyl-protein thioesterase 1)
- LAMB3 (laminin subunit beta 3)
- APLP2 (amyloid beta precursor like protein 2)

Gene list: PMC5116583-srep37606-s5.xlsx-All Gene Names-Gene Names Of Up-Regulate Protein
Study: PMC5116583
